GO term: pantothenate kinase activity
Species: Drosophila melanogaster
Database: Gene Ontology annotations
Description: Catalysis of the reaction: ATP + pantothenate = ADP + D-4'-phosphopantothenate.
Identifier: GO:0004594
Parent terms: is a kinase activity; is a phosphotransferase activity, alcohol group as acceptor
Aspect: molecular function
Evidence codes: IBA biological aspect of ancestor; IDA direct assay; IEA electronic annotation; ISA sequence alignment; ISS sequence or structural similarity

Genes annotated directly (1):
- fbl (fumble): enables, IDA PMID:34582681; IEA; IBA; ISA PMID:18407920

Shown not to apply (1):
- CG5828 (uncharacterized protein): enables, ISS; IBA
